Organism: Homo sapiens
Source: Harmonizome dataset Pathway Commons Protein-Protein Interactions
Set type: interacting protein
Association: protein-protein associations from low-throughput or high-throughput protein-protein interaction data
Measurement: association by data aggregation

Genes (105):
- BTRC (beta-transducin repeat containing E3 ubiquitin protein ligase)
- CREBBP (CREB binding lysine acetyltransferase)
- CSNK1A1 (casein kinase 1 alpha 1)
- CSNK1A1L (casein kinase 1 alpha 1 like)
- CSNK1E (casein kinase 1 epsilon)
- CUL1 (cullin 1)
- DYNC2H1 (dynein cytoplasmic 2 heavy chain 1)
- FUZ (fuzzy planar cell polarity protein)
- GSK3A (glycogen synthase kinase 3 alpha)
- GSK3B (glycogen synthase kinase 3 beta)
- HDAC1 (histone deacetylase 1)
- HDAC2 (histone deacetylase 2)
- HDAC3 (histone deacetylase 3)
- HDAC8 (histone deacetylase 8)
- IFT122 (intraflagellar transport 122)
- IFT172 (intraflagellar transport 172)
- IFT52 (intraflagellar transport 52)
- IFT57 (intraflagellar transport 57)
- IFT88 (intraflagellar transport 88)
- INTU (inturned planar cell polarity protein)
- KIF3A (kinesin family member 3A)
- KIF7 (kinesin family member 7)
- MED12 (mediator complex subunit 12)
- MKS1 (MKS transition zone complex subunit 1)
- OFD1 (OFD1 centriole and centriolar satellite protein)
- PRKACA (protein kinase cAMP-activated catalytic subunit alpha)
- PRKACB (protein kinase cAMP-activated catalytic subunit beta)
- PRKACG (protein kinase cAMP-activated catalytic subunit gamma)
- PRKAR1A (protein kinase cAMP-dependent type I regulatory subunit alpha)
- PRKAR1B (protein kinase cAMP-dependent type I regulatory subunit beta)
- PRKAR2A (protein kinase cAMP-dependent type II regulatory subunit alpha)
- PRKAR2B (protein kinase cAMP-dependent type II regulatory subunit beta)
- PRKCA (protein kinase C alpha)
- PSMA1 (proteasome 20S subunit alpha 1)
- PSMA2 (proteasome 20S subunit alpha 2)
- PSMA3 (proteasome 20S subunit alpha 3)
- PSMA4 (proteasome 20S subunit alpha 4)
- PSMA5 (proteasome 20S subunit alpha 5)
- PSMA6 (proteasome 20S subunit alpha 6)
- PSMA7 (proteasome 20S subunit alpha 7)
- PSMA8 (proteasome 20S subunit alpha 8)
- PSMB1 (proteasome 20S subunit beta 1)
- PSMB10 (proteasome 20S subunit beta 10)
- PSMB2 (proteasome 20S subunit beta 2)
- PSMB3 (proteasome 20S subunit beta 3)
- PSMB4 (proteasome 20S subunit beta 4)
- PSMB5 (proteasome 20S subunit beta 5)
- PSMB6 (proteasome 20S subunit beta 6)
- PSMB7 (proteasome 20S subunit beta 7)
- PSMB8 (proteasome 20S subunit beta 8)
- PSMB9 (proteasome 20S subunit beta 9)
- PSMC1 (proteasome 26S subunit, ATPase 1)
- PSMC2 (proteasome 26S subunit, ATPase 2)
- PSMC3 (proteasome 26S subunit, ATPase 3)
- PSMC4 (proteasome 26S subunit, ATPase 4)
- PSMC5 (proteasome 26S subunit, ATPase 5)
- PSMC6 (proteasome 26S subunit, ATPase 6)
- PSMD1 (proteasome 26S subunit, non-ATPase 1)
- PSMD10 (proteasome 26S subunit, non-ATPase 10)
- PSMD11 (proteasome 26S subunit, non-ATPase 11)
- PSMD12 (proteasome 26S subunit, non-ATPase 12)
- PSMD13 (proteasome 26S subunit, non-ATPase 13)
- PSMD14 (proteasome 26S subunit, non-ATPase 14)
- PSMD2 (proteasome 26S subunit ubiquitin receptor, non-ATPase 2)
- PSMD3 (proteasome 26S subunit, non-ATPase 3)
- PSMD4 (proteasome 26S subunit ubiquitin receptor, non-ATPase 4)
- PSMD5 (proteasome 26S subunit, non-ATPase 5)
- PSMD6 (proteasome 26S subunit, non-ATPase 6)
- PSMD7 (proteasome 26S subunit, non-ATPase 7)
- PSMD8 (proteasome 26S subunit, non-ATPase 8)
- PSMD9 (proteasome 26S subunit, non-ATPase 9)
- PSME1 (proteasome activator subunit 1)
- PSME2 (proteasome activator subunit 2)
- PSME3 (proteasome activator subunit 3)
- PSME4 (proteasome activator subunit 4)
- PSMF1 (proteasome inhibitor subunit 1)
- PTCH1 (patched 1)
- RAB23 (RAB23, member RAS oncogene family)
- RBBP4 (RB binding protein 4, chromatin remodeling factor)
- RBBP7 (RB binding protein 7, chromatin remodeling factor)
- RBX1 (ring-box 1)
- RPGRIP1L (RPGRIP1 like)
- SAP18 (Sin3A associated protein 18)
- SAP30 (Sin3A associated protein 30)
- SHH (sonic hedgehog signaling molecule)
- SIN3A (SIN3 transcription regulator family member A)
- SIN3B (SIN3 transcription regulator family member B)
- SKI (SKI proto-oncogene)
- SKP1 (S-phase kinase associated protein 1)
- SMAD1 (SMAD family member 1)
- SMAD2 (SMAD family member 2)
- SMAD3 (SMAD family member 3)
- SMAD4 (SMAD family member 4)
- SMO (smoothened, frizzled class receptor)
- SOX2 (SRY-box transcription factor 2)
- STK36 (serine/threonine kinase 36)
- SUFU (SUFU negative regulator of hedgehog signaling)
- TTC21B (tetratricopeptide repeat domain 21B)
- TWIST1 (twist family bHLH transcription factor 1)
- UBC (ubiquitin C)
- UBR5 (ubiquitin protein ligase E3 component n-recognin 5)
- YWHAE (tyrosine 3-monooxygenase/tryptophan 5-monooxygenase activation protein epsilon)
- ZIC1 (Zic family zinc finger 1)
- ZIC2 (Zic family zinc finger 2)
- ZIC3 (Zic family zinc finger 3)

Gene set: GLI3
GLI family zinc finger 3. This gene encodes a protein which belongs to the C2H2-type zinc finger proteins subclass of the Gli family. They are characterized as DNA-binding transcription factors and are mediators of Sonic hedgehog (Shh) signaling. The protein encoded by this gene localizes in the cytoplasm and activates patched Drosophila homolog (PTCH) gene expression. It is also thought to play a role during embryogenesis. Mutations in this gene have been associated with several diseases, including Greig cephalopolysyndactyly syndrome, Pallister-Hall syndrome, preaxial polydactyly type IV, and postaxial polydactyly types A1 and B. [provided by RefSeq, Jul 2008] (NCBI Entrez Gene Database, 2737)
Link: http://www.ncbi.nlm.nih.gov/gene/2737
